congenital disorder of glycosylation type IIo
Drosophila melanogaster, Alliance of Genome Resources disease annotations

A congenital disorder of glycosylation type II that has material basis in an autosomal recessive mutation of the CCDC115 gene on chromosome 2q21.1.

Identifier: DOID:0070267
Synonyms: carbohydrate deficient glycoprotein syndrome type IIo; CCDC115-CDG; CCDC115-RELATED CONDITION; CDG2O; CDG IIo; CDGIIo
Parent terms: is a congenital disorder of glycosylation type II; is a autosomal recessive disease
Evidence codes: IEA electronic annotation

Associated genes (2):
- CG14671 (uncharacterized protein): implicated via orthology, IEA based on VMA22 (Hsa)
- CG9592 (uncharacterized protein): implicated via orthology, IEA based on VMA22 (Hsa)
